Organism: Homo sapiens
Source: miEAA, miRWalk GO mature

microRNAs (5):
hsa-miR-196b-5p hsa-miR-22-3p hsa-miR-335-5p hsa-miR-9-5p hsa-miR-96-5p

microRNA set: GO0004993 serotonin receptor activity
